Disease: neonatal lethal pontocerebellar hypoplasia, hypotonia, and respiratory insufficiency syndrome
Species: Rattus norvegicus
Database: Alliance of Genome Resources disease annotations
Description: A syndrome that is characterized in infants showing respiratory insufficiency and almost no spontaneous movement at birth, usually requiring mechanical ventilation and admission to the neonatal intensive care unit and that has material basis in compound heterozygous mutation in the ATAD3A gene on chromosome 1p36.33.
Identifier: DOID:0081396
Synonyms: PHRINL; PHRINL syndrome
Parent terms: is a autosomal recessive disease; is a pontocerebellar hypoplasia; is a respiratory failure; is a syndrome; is a Muscle Hypotonia
Evidence codes: IEA electronic annotation

Associated genes (1):
- Atad3a (ATPase family, AAA domain containing 3A): implicated via orthology, IEA based on ATAD3A (Hsa)
